CSNK1A1
Homo sapiens, Enrichr library BioPlex 2017

Set type: proteins that physically interact with the named protein or belong to its complex
Resource: http://bioplex.hms.harvard.edu/

Genes (23):
- ARHGAP22 (Rho GTPase activating protein 22)
- FAM170A (family with sequence similarity 170 member A)
- GAPVD1 (GTPase activating protein and VPS9 domains 1)
- HERC1 (HECT and RLD domain containing E3 ubiquitin protein ligase family member 1)
- HMMR (hyaluronan mediated motility receptor)
- LRP5 (LDL receptor related protein 5)
- LRP6 (LDL receptor related protein 6)
- MDM4 (MDM4 regulator of p53)
- NCKIPSD (NCK interacting protein with SH3 domain)
- POTEB (POTE ankyrin domain family member B)
- POTEC (POTE ankyrin domain family member C)
- RASAL2 (RAS protein activator like 2)
- SACK1D (scaffolding CK1 anchoring protein D)
- SACK1G (scaffolding CK1 anchoring protein G)
- SACK1H (scaffolding CK1 anchoring protein H)
- SNX24 (sorting nexin 24)
- SPATA46 (spermatogenesis associated 46)
- SSMEM1 (serine rich single-pass membrane protein 1)
- TEX264 (testis expressed 264, ER-phagy receptor)
- TTC9C (tetratricopeptide repeat domain 9C)
- USP34 (ubiquitin specific peptidase 34)
- ZDBF2 (zinc finger DBF-type containing 2)
- ZNF618 (zinc finger protein 618)
